Organism: Homo sapiens
Source: miEAA, HMDD precursor

microRNAs (2):
- hsa-mir-124-1
- hsa-mir-132

microRNA set: Neuropsychiatric Disorders [unspecific]
